Gene set: NCI-H1395
Species: Homo sapiens
Database: Harmonizome dataset GDSC Cell Line Gene Expression Profiles
Set type: cell line
Association: gene-cell line associations by differential expression of gene across cell lines
Measurement: gene expression by microarray

High expression (343):
DIP OSBPL2 FGL1 SLC50A1 CCN3 MTX1 BOLA1 WNT10B FGA AGT ATP8A1 TREM1 SIAH1 ECM1 FGG MTARC2 COQ3 FGB UBE2Q1 UQCRC2 MINDY1 RORC ARNT2 COQ9 CPS1-IT1
APOL2 CPS1 ADRM1 CERS2 CANX TMC5 TARS2 LOC400655 HSD17B8 OXNAD1 GALK2 VPS72 C8G GRK4 LGSN PFDN6 SPRR1A GPC5 LY96 SLC13A2 NAGPA FTO CACNB4 PRCP MMACHC
SLC39A1 NPR3 GOLPH3 ETNK1 HAX1 INSL4 TLR6 MMUT GOLPH3L ELL2 DRC8 DDT OBSCN DPM3 POLR3E PRKAA2 NAPG RPS21 GCKR COX6A1 PSMD4 CYP27B1 TF ZNF141 GOLGA8B
HLA-G UQCRB ATP5PO SDHA DECR1 ITIH2 ATP5F1C CTSL COG7 ACSM3 LAMA5 HSP90B1 MORN1 TTC17 COPG1 EIF4B APH1A OR7A5 OSBPL9 CHRNE CARD14 PVALB MRPS30 NDUFS4 VPS53
NARS2 MCTP1 FNDC4 ZNF44 CD46 PDIA3 APOOL RNASE4 NDUFB1 REG1A SULT1C2 LPO C5 PIP5K1A NRAP COX7B H2AC18 JTB CCDC9 CACNA1D DHRS7 ACADL C4BPA HLA-A EFNA2
MC2R BBC3 ZNF223 TDRD12 EFNA1 PPARGC1A HYAL1 GYPB ACP2 CP RPGRIP1 IBTK HERPUD1 AHSA2P PSMB4 COX7C CPEB3 MRPL35 AZGP1 OPN3 SCGB2A2 OTOR MED9 CDR2 CYP3A4
UQCRQ PIP BICDL1 MRPS18B GP6 COX4I1 RAB26 ACAT1 E2F4 CSAD ACAD10 BTN3A1 XDH GFPT1 DNASE1 ERO1A SYT13 QTRT1 CGREF1 CPNE3 FLAD1 IFNA13 HLA-F NNT PTPRM
ERP44 HPN BBS1 COQ8A SH3YL1 CPD ALS2CL SNX27 MRPL9 H2AC15 CDH10 CAPN9 MRPL15 CEBPD CALCA BACE2 PDE10A PPIB EEF1AKMT3 GRPR TRAP1 ZNF274 SLC39A7 AKR1D1 HSPA4L
SDHAP1 RIN1 AKR7A3 SELENOP LGTN CYP11A1 LGR4 SLC6A6 PNRC1 MOBP MMP3 ECEL1 UBE2B MCL1 CCNP PTPRS ADGRD2 SLC1A2 ARNT AMN MYL10 ATP1A3 C1RL CLK2 ZDHHC11
NDUFA1 SERHL2 RANBP2 RSL1D1 MCF2 KYNU ZNF768 ALG8 HABP2 S100A11 GP1BA SLC38A1 OSBPL1A SCNM1 SPAG4 PSPN EPRS1 SCGB1D2 RPRD2 SDS DNAJC3 HLA-C EEF2 CGA FKBP11
MZF1 APCS PDPK1 ECI1 S100A14 SIL1 LRPPRC SHANK1 ACBD4 UGT2B15 SLC6A7 RPL4 CER1 SETDB1 AGR2 PTCD2 GREM2 SPAG11B CA1 TNNI3 SYNGR3 DNAAF1 GFER DEFA6 UMOD
PAEP GPATCH2 CDX4 ATP1B1 TRIM52 NOS1 NOCT CRYZ NUCB2 FLJ42627 MTUS1 DNAAF11 ENSA AOC2 SF3B4 ZNF747 KIAA0040 F9 MON2 CFH ZSCAN9 CAST PDE4D ZNF224 DRD3
MTMR11 SPINK1 RPH3AL BCL2L2 ACADS SERHL POGZ FUT6 PDPR TMEM147 GLP1R GPR21 UBC OR12D2 SPTBN4 PCK1 SLC4A1AP HIPK3 GATA1 NDUFV2 FABP2 STARD5 GSK3A TMEM165 CTNND2
ATP5ME TFF1 IFITM2 RWDD2A ADM2 IL9R ARVCF P4HB UBA5 WARS2 HMGCS2 FBLN5 PMM2 ABCC2 SLC39A8 PLAC4 SEMA7A ZNF112

Low expression (243):
MAP7D1, TAB2, TBP, HSF2, SF3B5, PCMT1, PANK2, MATR3, SMNDC1, SP3, KDM1A, PSMD7, WTAP, SAE1, DSE, ELF4, HDAC2, SUMO3, DNAJC8, PTPN1, NRBP1, UBA1, CASC3, PMF1, TBPL1,
ADGRB3, GDI1, G3BP2, HDGF, KATNA1, SMARCA5, GNAI3, RAB8B, ISG20L2, VBP1, ARL3, TUBGCP2, MICAL1, PSMB1, SCAF8, SMURF2, YY1AP1, MAPK7, BMAL2, PEF1, DYNLT1, CUL3, UPF3B, NUP43, UBP1,
ERI3, USP1, CDKN1C, RABGAP1, PSMD1, SAC3D1, MCM2, REXO4, CDC25B, TRAFD1, CAPZA2, BCLAF1, SHOC2, TULP4, C1D, PCNA, MARCHF7, GTF2I, EIF4E, DDX3X, ACTR1A, TSPYL1, MYLK, MFAP1, ACOT7,
KPNA3, UBE2Z, UBQLN2, NCBP2, HELLS, COPS4, USP48, BUB3, COPS8, TRIP12, CARHSP1, DYNC1LI1, INPP5F, SEPTIN7, SAP130, CAP1, ABHD2, ASMTL, RBMS2, CMTM6, PAK2, SMPD2, SEC14L1, MECP2, SMC1A,
GMNN, GSTP1, CNTNAP2, UBE2A, PSMA4, POLE3, PPM1D, RAB11FIP2, MBD5, DEK, SMC4, HINFP, TMOD1, NELFB, B3GAT3, CAPZB, POLR2G, USP39, AREL1, RGS9, MORF4L1, SH3PXD2A, FCGR2C, MYEF2, REC8,
FBXO5, FEN1, PLA2G15, U2AF1, TFRC, H2AX, VPS39, CTNNBIP1, WDHD1, ALAD, MRPL49, SRRM1, PRKX, ADD3, OTUB1, ASTE1, TIMELESS, RIT1, CTPS1, AGO1, FPGS, TPST1, RBM8A, SENP5, ACTR3,
SNRPB, ALDH3A1, DPYSL2, KIF2A, MATN2, N4BP2L1, SRSF9, PSPH, THAP1, MTMR1, HDAC1, BRD3, ZMPSTE24, SLC25A14, RAD54L, PHF10, EHD1, TOP2B, MED27, ATG5, BAD, OSTM1, SNF8, ORC1, MORC3,
DCK, FGFR4, PPP2R5B, CD164, PRPF40A, SRI, NHERF1, DCTN1, PRPF4, GNAI2, LSP1, SLC66A2, ASCC1, SKP1, BCL9, UROS, RHOA, TIAM1, ECHS1, BARD1, CYBRD1, ELMO2, ZC3H7B, KRABD4, TACC1,
NASP, RAD51, PPP1R8, TIPRL, HOXC4, NCK1, MCM7, ZBTB22, CDK5R1, ZMYM6, TBC1D1, UBAP2, SLC9A1, CBX1, STK38, DPF2, TRA2B, CDC40, PSIP1, GTF2H5, PUF60, PPIH, EHBP1L1, USP20, MALT1,
CEACAM7, IFT52, SEC61A2, MAPRE1, NONO, ARHGAP19, XPNPEP1, PHF2, SNRNP40, HTATSF1, MTOR, HMGB1, MAGOH, ACD, PHF20, GPKOW, TNP2, RGCC
